Compound: SCUTELLARIN
Species: Homo sapiens
Database: Probes & Drugs

Targets (8):
- ABCG2 (ATP binding cassette subfamily G member 2 (JR blood group)): biochemical pActivity 5.0
- ABCB1 (ATP binding cassette subfamily B member 1): biochemical pActivity 4.71
- METTL3 (methyltransferase 3, N6-adenosine-methyltransferase complex catalytic subunit): biochemical pActivity 4.7
- UGT1A1 (UDP glucuronosyltransferase family 1 member A1): biochemical pActivity 4.01
- HTR7 (5-hydroxytryptamine receptor 7): cellular pActivity 4.2
- SLCO2B1 (solute carrier organic anion transporter family member 2B1): cellular pActivity 4.59
- METTL14 (methyltransferase 14, N6-adenosine-methyltransferase non-catalytic subunit): biochemical pActivity 4.7
- ABCC2 (ATP binding cassette subfamily C member 2): biochemical pActivity 4.12
